U4atac snRNP
Xenopus laevis, Gene Ontology annotations

A ribonucleoprotein complex that contains small nuclear RNA U4atac, a heptameric ring of Sm proteins, as well as several proteins that are unique to the U4atac snRNP, most of which remain associated with the U4atac snRNA both while the U4atac snRNP is free or assembled into the U4atac/U6atac complex or into a series of spliceosomal complexes.

Identifier: GO:0005690
Synonyms: snRNP U4atac
Parent terms: is a spliceosomal snRNP complex
Aspect: cellular component
Evidence codes: ISS sequence or structural similarity

Genes annotated directly (2):
- snu13.S (small nuclear ribonucleoprotein 13 S homeolog): part of, ISS
- prpf31.S (pre-mRNA processing factor 31 S homeolog): part of, ISS
